LINC01541
Homo sapiens, Enrichr library lncHUB lncRNA Co-Expression

Set type: genes whose expression correlates most with the named gene across public RNA-seq samples
Resource: https://amp.pharm.mssm.edu/lnchub/

Genes (100):
- CFAP298 (cilia and flagella associated protein 298)
- LRRC46 (leucine rich repeat containing 46)
- CFAP276 (cilia and flagella associated protein 276)
- CLDN24 (claudin 24)
- ZNF516 (zinc finger protein 516)
- DNAAF3 (dynein axonemal assembly factor 3)
- RNF183 (ring finger protein 183)
- CEACAM21 (CEA cell adhesion molecule 21)
- CFAP47 (cilia and flagella associated protein 47)
- WFDC2 (WAP four-disulfide core domain 2)
- NPAS3 (neuronal PAS domain protein 3)
- ELP3 (elongator acetyltransferase complex subunit 3)
- LGR5 (leucine rich repeat containing G protein-coupled receptor 5)
- ROPN1L (rhophilin associated tail protein 1 like)
- CFAP45 (cilia and flagella associated protein 45)
- ANAPC4 (anaphase promoting complex subunit 4)
- RANBP17 (RAN binding protein 17)
- POC1B-GALNT4 (POC1B-GALNT4 readthrough)
- GALNT4 (polypeptide N-acetylgalactosaminyltransferase 4)
- FOXJ1 (forkhead box J1)
- MAP2K6 (mitogen-activated protein kinase kinase 6)
- TVP23C-CDRT4 (TVP23C-CDRT4 readthrough)
- LRRC71 (leucine rich repeat containing 71)
- TMEM260 (transmembrane protein 260)
- RNASET2 (ribonuclease T2)
- DLX5 (distal-less homeobox 5)
- MECOM (MDS1 and EVI1 complex locus)
- RXFP1 (relaxin family peptide receptor 1)
- RHEX (regulator of hemoglobinization and erythroid cell expansion)
- USP43 (ubiquitin specific peptidase 43)
- ERLN (endoregulin)
- CAPSL (calcyphosine like)
- LIMS4 (LIM zinc finger domain containing 4)
- MSX1 (msh homeobox 1)
- NUDT17 (nudix hydrolase 17)
- DNAI1 (dynein axonemal intermediate chain 1)
- PIAS3 (protein inhibitor of activated STAT 3)
- GAS2L2 (growth arrest specific 2 like 2)
- SPRY3 (sprouty RTK signaling antagonist 3)
- VMAC (vimentin type intermediate filament associated coiled-coil protein)
- DACT2 (dishevelled binding antagonist of beta catenin 2)
- HOXB8 (homeobox B8)
- CFAP157 (cilia and flagella associated protein 157)
- RSPH1 (radial spoke head component 1)
- ENO4 (enolase 4)
- STX18 (syntaxin 18)
- LRRC74B (leucine rich repeat containing 74B)
- HOXB6 (homeobox B6)
- CDRT4 (CMT1A duplicated region transcript 4)
- EMX2 (empty spiracles homeobox 2)
- KCNC3 (potassium voltage-gated channel subfamily C member 3)
- VWA3A (von Willebrand factor A domain containing 3A)
- CAPS (calcyphosine)
- PLPP2 (phospholipid phosphatase 2)
- CFAP43 (cilia and flagella associated protein 43)
- DNAJB13 (DnaJ heat shock protein family (Hsp40) member B13)
- CROCC2 (ciliary rootlet coiled-coil, rootletin family member 2)
- B4GALT1 (beta-1,4-galactosyltransferase 1)
- ADAMTS6 (ADAM metallopeptidase with thrombospondin type 1 motif 6)
- FOXB1 (forkhead box B1)
- CDHR4 (cadherin related family member 4)
- DNAJC10 (DnaJ heat shock protein family (Hsp40) member C10)
- TSNAXIP1 (translin associated factor X interacting protein 1)
- HMGCR (3-hydroxy-3-methylglutaryl-CoA reductase)
- DLX6 (distal-less homeobox 6)
- TEKT2 (tektin 2)
- SLC19A1 (solute carrier family 19 member 1)
- ASB12 (ankyrin repeat and SOCS box containing 12)
- NPHP1 (nephrocystin 1)
- DNAAF1 (dynein axonemal assembly factor 1)
- DEPTOR (DEP domain containing MTOR interacting protein)
- ASRGL1 (asparaginase and isoaspartyl peptidase 1)
- AKAP19 (A-kinase anchoring protein 19)
- CBY1 (chibby 1, beta catenin antagonist)
- ALPG (alkaline phosphatase, germ cell)
- CFAP161 (cilia and flagella associated protein 161)
- H3-3A (H3.3 histone A)
- LIMS3 (LIM zinc finger domain containing 3)
- PIERCE1 (piercer of microtubule wall 1)
- SOX17 (SRY-box transcription factor 17)
- UBE2D2 (ubiquitin conjugating enzyme E2 D2)
- TEKT4 (tektin 4)
- SLC25A35 (solute carrier family 25 member 35)
- STK36 (serine/threonine kinase 36)
- HOXB5 (homeobox B5)
- PAPSS1 (3'-phosphoadenosine 5'-phosphosulfate synthase 1)
- MEIS1 (Meis homeobox 1)
- TMEM101 (transmembrane protein 101)
- CCDC157 (coiled-coil domain containing 157)
- TTC21A (tetratricopeptide repeat domain 21A)
- IHH (Indian hedgehog signaling molecule)
- HOXB3 (homeobox B3)
- MTLN (mitoregulin)
- WDR77 (WD repeat domain 77)
- EYA2 (EYA transcriptional coactivator and phosphatase 2)
- CFAP77 (cilia and flagella associated protein 77)
- NOXA1 (NADPH oxidase activator 1)
- RANGRF (RAN guanine nucleotide release factor)
- ARMC3 (armadillo repeat containing 3)
- TLE1 (TLE family member 1, transcriptional corepressor)
